Organism: Danio rerio
Source: FishEnrichr library GO Biological Process GeneRIF Predicted zscore
Set type: genes predicted for the term from their co-expression with genes already linked to it

Genes (55):
ahi1, avpr1ab, bbs1, bbs7, cc2d2a, cdc14aa, cdkl1, cerkl, cetn4, cfap298, cfap53, cyp11a1.2, daw1, dlx4b, dlx5a, dlx6a, dmrt1, dnaaf4, drc4, dzip1, dzip1l, ebf2, ebf3a, edn1, fez1,
fgf20a, foxj1a, get1, gnb1a, gsdf, guca1ab.1, haus3, hs3st1l2, hsp90aa1.2, id4, ift38, ift88, islr2, kif17, map1b, marchf8, msi2b, nmu, olfm1a, opn4.1, pdcd4b, pin1, ptmaa, reep6, robo3,
sycp1, tefa, tmem41b, ttll3, vamp2

Gene list: alpha-tubulin acetylation (GO:0071929)
